rrna modification
Homo sapiens, Harmonizome dataset GO Biological Process Annotations

The covalent alteration of one or more nucleotides within an rRNA molecule to produce an rRNA molecule with a sequence that differs from that coded genetically. (Gene Ontology, GO_0000154)

Link: http://amigo.geneontology.org/amigo/term/GO:0000154
Set type: biological process
Association: gene-biological process associations from curated gene annotations
Measurement: association by literature curation

Genes (16):
DIMT1, DKC1, EMG1, FBL, FTSJ3, METTL15, METTL16, METTL25B, MRM2, NHP2, NOP56, NOP58, NSUN4, SAMTOR, TFB1M, TFB2M
